Gene set: MP:0002626 increased heart rate
Species: Mus musculus
Database: Enrichr library MGI Mammalian Phenotype 2017
Set type: genes associated with a phenotype

Genes (59):
- Far2 (fatty acyl CoA reductase 2)
- Adora2a (adenosine A2a receptor)
- Kcnj5 (potassium inwardly-rectifying channel, subfamily J, member 5)
- Phf19 (PHD finger protein 19)
- Vav2 (vav guanine nucleotide exchange factor 2)
- Cacna1d (calcium channel, voltage-dependent, L type, alpha 1D subunit)
- Spp1 (secreted phosphoprotein 1)
- Pja2 (praja ring finger ubiquitin ligase 2)
- Sox4 (SRY (sex determining region Y)-box 4)
- Adra2a (adrenergic receptor, alpha 2a)
- Panx3 (pannexin 3)
- Cyp19a1 (cytochrome P450, family 19, subfamily a, polypeptide 1)
- Nos1 (nitric oxide synthase 1, neuronal)
- Mgp (matrix Gla protein)
- Adcy10 (adenylate cyclase 10)
- Gnai2 (G protein subunit alpha i2)
- Rrad (Ras-related associated with diabetes)
- Klhl29 (kelch-like 29)
- Hnrnpa1 (heterogeneous nuclear ribonucleoprotein A1)
- Hcrt (hypocretin)
- Trip13 (thyroid hormone receptor interactor 13)
- Slc4a1 (solute carrier family 4 (anion exchanger), member 1)
- Sorbs2 (sorbin and SH3 domain containing 2)
- Ptger1 (prostaglandin E receptor 1 (subtype EP1))
- Vav3 (vav guanine nucleotide exchange factor 3)
- Jup (junction plakoglobin)
- Hspb1 (heat shock protein family B (small) member 1)
- Adora2b (adenosine A2b receptor)
- Gja5 (gap junction protein, alpha 5)
- Arrb1 (arrestin, beta 1)
- Egfr (epidermal growth factor receptor)
- Mchr1 (melanin-concentrating hormone receptor 1)
- Ap3s1 (adaptor-related protein complex 3, sigma 1 subunit)
- Ace (angiotensin I converting enzyme)
- Bbs1 (Bardet-Biedl syndrome 1)
- Calca (calcitonin/calcitonin-related polypeptide, alpha)
- Rock1 (Rho-associated coiled-coil containing protein kinase 1)
- Rgs5 (regulator of G-protein signaling 5)
- Slc6a2 (solute carrier family 6 (neurotransmitter transporter, noradrenalin), member 2)
- Kcnj3 (potassium inwardly-rectifying channel, subfamily J, member 3)
- Ier3 (immediate early response 3)
- Tph1 (tryptophan hydroxylase 1)
- Pdc (phosducin)
- REN
- Mbd5 (methyl-CpG binding domain protein 5)
- Lin28b (lin-28 homolog B)
- Fam161a (family with sequence similarity 161, member A)
- Thrb (thyroid hormone receptor beta)
- Thra (thyroid hormone receptor alpha)
- Arl6 (ADP-ribosylation factor-like 6)
- Fbxl16 (F-box and leucine-rich repeat protein 16)
- Cacna1b (calcium channel, voltage-dependent, N type, alpha 1B subunit)
- Nppa (natriuretic peptide type A)
- Pitx3 (paired-like homeodomain transcription factor 3)
- Leprotl1 (leptin receptor overlapping transcript-like 1)
- Prkab1 (protein kinase, AMP-activated, beta 1 non-catalytic subunit)
- Cd47 (CD47 antigen (Rh-related antigen, integrin-associated signal transducer))
- Hif1an (hypoxia-inducible factor 1, alpha subunit inhibitor)
- Drd2 (dopamine receptor D2)
